# AT4G00250 (part 1 of 4)

Organism: Arabidopsis thaliana
Source: AGRIS AtRegNet

DAP-seq targets, PMID 27203113 (9146):
AT1G35110, CYCA3;2, AT5G66340, AT2G24130, AT1G52730, WNK1, MGT9, AT4G08940, HTH, AT5G47360, HB53, AT3G44080, AT4G17210, AT4G39750, DET1, AT1G65483, AT5G40880, AT5G35575, BGLU5, AT3G27610, AT4G21902, GLYI7, AT5G60570, AT4G32700, AT2G14200,
AT2G28750, VSR3, ZFWD1, AT4G18500, AT2G33930, AT2G42960, AT3G13062, AT1G43040, AT4G37380, CYP71B20, MAPKKK6, TDP1, AT5G10320, HVA22G, AT5G02530, MPK5, AT2G05030, AT5G28300, AT3G44610, EMB3142, AT1G51910, AT3G28705, AT1G47530, LSH10, AT5G06130,
AT4G34330, AIL6, UGT72E3, SK12, AT2G28790, AT2G11410, MIR391, ICK1, AT2G03460, EMB2369, MAP70-4, FTSH11, AT2G44870, ORG4, SDG20, AT3G03960, AT2G17920, AT1G30700, APC11, REF6, AT5G51470, AT1G74240, AT1G62780, AT1G38185, CYP79B3,
CSLA11, AT3G15040, AT1G18830, AT5G28662, AT1G61320, DUF8, AT3G06690, HB23, AT1G56700, ARFB1C, AT5G48900, AT5G18360, AT4G31310, AT1G42130, AT2G23067, AT4G04313, AT3G16350, RIC2, AT1G57600, SCL8, AT5G41835, AT5G51055, AFH1, AT3G42540, AT1G12250,
AT1G04810, AT3G32897, AT5G45520, TSF, YUC6, AT2G42130, LpxA, AT1G38710, AT5G57610, AT3G33058, AT2G29300, AT4G35510, ILL3, AT1G62510, MYB7, AT4G02580, AT1G13050, AT3G48195, AT4G05071, DRT112, AT2G11660, AT1G57710, AT3G49115, AT3G43730, ATX1,
DMS11, PHB3, AT2G14595, AT2G38500, AT3G45020, AT1G34200, AT5G35580, AT1G33120, A/N-InvC, AT3G57470, AT2G09838, AT1G18720, TTA2, AT5G37381, iqd2, AT3G20990, GT-1, RPS10, AT5G23870, SHY2, AT2G24960, AT2G45850, emb1138, SWEET2, AT5G41071,
AT4G02005, SS2, AT1G56045, AT5G39980, PTL, AT5G12450, PGAZAT, AT3G42922, AT3G09375, AT5G56430, AT5G26775, AT5G25000, APK, AT4G27890, XTH3, U2A', AT5G03450, AT3G22810, AT3G41979, AT5G61100, AT5G08570, AT2G42270, TGG2, AT1G61840, ZIP12,
AT3G30390, PSB28, ERF1, PRK2A, AT3G43622, AT3G12170, ZAT7, AT5G03420, PCME, FAC19, AT3G24715, LOG7, PFA-DSP3, RAD23C, KLCR3, AT4G06708, AT3G43315, RSH2, AT5G19970, AT1G20132, AT4G09584, AT3G04525, NAC057, AT2G15720, AT1G47570,
AT2G22802, AT1G11230, AT4G24780, AT5G39493, AT2G28490, HB17, AT2G34670, AT4G07605, ADNT1, AT3G04980, ELC, AT1G06210, AT2G11820, STL2P, AT1G79520, AT4G07516, AT5G16960, TPK1, ORTHL, AT1G69060, PDF2, AT5G26300, AT3G43832, AT3G20680, AT2G40130,
PYD4, AT5G63941, AT2G29250, APR1, AT3G05670, EXT12, AT2G45540, AT1G30925, AT5G31355, AT5G16350, AT5G46490, AT5G19090, AT5G35950, AT4G08800, AT3G07580, SOS3, AT1G61575, PRX52, AT1G24440, PDX1.1, AT3G54800, AT2G25910, AT3G21810, AT2G04070, CEG,
AT4G31355, AT4G36970, AQI, AT3G12830, AT5G11850, AT4G19006, AT5G48570, AT1G15560, AT2G25800, AT3G51238, AT1G04280, AT1G70960, PKT3, AT2G42860, AT4G39700, AT4G20920, ABCC7, AT1G72840, AT5G32825, AT5G49790, AT2G22335, NPQ7, AT2G41905, PGL5, AT2G25380,
AT2G31218, AT2G27060, AT1G69340, DML2, TIM13, AT1G48570, AT5G50270, AT5G48780, SWEET3, AT3G43020, AT3G53990, AT4G08872, AT3G48745, AT4G38860, AT1G34047, AT1G17490, AT4G05475, AT2G11200, BGLU8, AT1G16260, TT4, AT3G59290, AT1G33050, RLP18, AT2G39782,
AT3G12210, AT1G06260, AT3G44516, XERICO, AT4G10080, AT4G15470, PGM2, AT2G18940, ASG3, AT5G33410, RLP43, AT1G49920, AT3G43740, AT5G49000, AT5G59960, AT4G22790, AT1G63880, RTFL21, AT1G41760, AT4G37860, AT5G07590, ARP6, AT3G32389, AOP1, AT1G34320,
AT1G71870, MC9, AT4G07806, NPSN13, MIR396a, AT5G43066, AT1G64250, MUS81, AT3G42386, ICL, AT3G11405, AT2G29020, AT2G11166, AT2G07400, WOX12, AT4G19220, AT1G68710, AT1G16830, AT3G54940, IMPA-2, AT4G17420, AT1G06630, NAP1;3, ASP2, AT1G77230,
SCL1, AT3G49640, AT3G33201, FY, AT5G14330, AT3G23160, DDB1B, AT5G19170, AT3G24870, AT1G03700, AT3G07150, AT1G01270, ATVPS33, AT3G19970, AT2G05330, AT1G07300, AT2G10110, AT2G24560, HB21, AT1G54355, IAA1, AT4G36791, DAYSLEEPER, AT5G45500, AT3G27410,
AT3G42836, AT1G12170, AT1G71000, PUM24, AT4G10200, AT5G01860, AT4G08593, AT1G61540, AT5G20660, SMU1, AT2G17590, AT1G80610, PDE312, AT1G04684, RPF2, AT2G25220, AT2G24750, DSEL, AT1G15590, AT3G29152, AT1G68110, AT5G67411, BGLU1, AT1G16270, AT5G44660,
PPa6, LTP5, SCRL21, AT3G47800, AT1G12064, AT5G52970, AT1G12938, ARF14, AT3G58860, AT2G11240, ACDO1, AT5G28190, AT5G17440, AT1G68330, AT2G16940, AT3G56900, GLR2.4, ATS1, AT3G02790, AT5G16900, AT1G11730, AT4G22820, AT3G22136, AT1G79245, AT1G30660,
AT5G53592, AT4G26990, LIN2, AT4G36470, AT4G06572, ABCC13, AT3G43303, AT1G71070, AT5G31838, AT2G37110, AT5G37150, AT2G06912, AT3G07820, SCRL5, AT1G66110, AT1G06360, AT3G52440, AT5G44418, MEE12, SPA2, AT3G14120, AT2G37520, AT3G42553, AT3G22970, AT3G33118,
CNGC9, AT4G00560, scpl10, AT2G14940, AT2G43490, AT3G32930, HST, EDA12, AT1G64360, AT4G30240, EMB2279, AT2G02870, AT2G11190, AT1G69990, WIH3, SSE1, AT5G56920, MIR399e, AT4G06614, AT1G09390, F8H, AT4G06692, AT4G00940, AT2G41670, AT5G47380,
AT5G58510, PnsB3, AT5G04090, CRK, DTX35, AT5G20800, AT2G44130, AT3G24030, PORB, SNRK2.2, AT1G34080, AT1G76590, eIFiso4G2, pde194, AT4G35850, AT1G70420, AT5G23910, CKL6, AT5G24890, AT2G40460, MEE38, TUB8, ATBETAFRUCT4, AT3G47875, AT4G08610,
AT2G06270, CYC3B, AT3G54270, AT3G11000, EMB2820, ARD3, AT4G00238, MPK17, DNMT2, AT5G40920, AT4G06613, LBD39, ckl3, AT2G47020, BGLU6, AT5G22170, TIR1, AT3G42206, AT4G25940, AT3G32340, AT5G57460, AT1G68360, KDR, AT2G17000, CSY1,
CYP71B28, AT4G06538, AT4G38690, AT5G44470, TRM82, AT3G04320, AT2G25650, AT5G05435, AT5G22160, PIRL9, AT5G07430, AT2G07510, AT3G30825, AT4G06654, AT1G50410, AT5G35535, AT4G10160, AT2G21250, AT3G59160, emb1703, AT5G54569, AT2G16019, AT3G19390, HAT22, AT1G17360,
UCC1, DDL, AT2G13950, SPP1, AT5G24570, AT5G29040, CYP71B2, AT4G13790, AT1G28310, BARS1, UMAMIT17, AT1G67180, OXA1, AT3G20890, AT5G19097, AT5G08110, AT4G09649, AT3G02910, RLM3, AT5G24830, J8, AT1G72660, EX1, XIK, AT4G03590,
XERO1, AT1G74055, AT4G10603, AT3G11720, RGLG3, AT3G15910, CRK2, AT4G11030, AT4G10740, HSK, AT2G05310, AT2G35790, AT1G44478, AT5G58840, PHT3;3, AT1G28327, AT1G18700, AT2G05370, AT2G37140, AT5G18980, sks7, AT4G21360, AT2G22200, AT4G25845, LTP,
AT1G34690, PDE334, CIPK25, AT4G02180, OEP16-3, AT3G04330, ALPHA-SNAP2, MAF1, IBR10, AT3G09700, AT1G44020, SADHU3-1, MAP70-1, AT1G69400, AT4G01330, AT4G15545, AT4G01516, CBF4, AT2G14000, LCR44, VLN3, IPT4, AT1G12810, AT1G05291, ABCG19,
PARG2, AT2G39410, ATXRCC1, AT3G43433, MEKK1, EXO70D3, AT4G23950, AT4G03965, WRKY54, LHCB5, FBH1, AT3G15356, RPP4, AT5G49680, TOM3, AT1G06240, AT1G10610, AT4G33230, AT3G06000, AT4G09710, CLE19, bHLH093, AT3G60520, AT3G19610, RCK,
AT1G37037, LTA3, AT5G48630, APC1, AT4G18920, AT1G63230, CHX9, ACO3, AT5G47400, AT5G18600, RLK902, AT2G45220, PPa3, ALPHA-SNAP1, emb1967, AT3G02555, AT2G04440, GGPS2, RL2, ERF71, AT2G35360, AT3G27590, AT3G24790, AT1G43502, LIP1,
AT1G31850, AT5G63168, AT1G30250, AT5G61940, LpxK, AT1G08230, AT1G77992, AT2G04135, AT2G30050, AT1G69080, LHCB3, AT5G28520, AT2G38510, AT4G06530, MIR778, AT3G60450, AT5G08220, AT3G58560, AT2G21420, GRF11, AT5G38550, PNT1, AT5G04235, Tudor1, AT1G20670,
CESA2, VPS60.2, AT3G06868, PLL3, AT2G42955, AT4G20730, AT3G43490, sks17, AT5G21280, AT4G02733, AT5G41170, AT2G22760, AT3G14360, AT1G23690, AT1G61980, AT1G63550, AT2G10921, TPS8, XXT3, AT5G24480, AT1G15175, SDG2, AT3G13940, AT3G42190, SEC5B,
AT1G66320, ATG2, AT1G15320, AT1G09900, AT2G32470, AT4G32530, AT4G13060, AT4G33120, AT5G35240, AT3G12880, ADK1, NHL12, AT3G58830, AT5G60680, AT5G26620, AT2G15120, AtPOT1b, XYP2, emb1997, AGT3, AT1G20950, RHF2A, GA20OX1, WRKY70, DWF4,
BPC7, AT3G44425, TBL42, WIT1, WAVE2, GFA2, RALFL22, MT1C, AT5G14860, AT2G39530, LCR84, ACS11, emb2410, AT2G29995, CLE4, NHX2, AT4G11380, CDF2, AT5G18200, AT5G34833, OEP80, PAP14, AT1G24267, AT3G21400, TCL1,
AT1G47946, AT2G28680, AT1G24110, UAH, AGO3, bZIP3, AT1G44890, AT3G55230, AT4G33760, AGL82, AT3G62000, AT5G66470, AT5G11580, AT1G70030, AT1G12470, AT3G25280, RAD52-2, AT1G30730, RTFL9, AT4G16500, AT3G17350, TBL26, AT2G11168, BGLU45, AT1G03560,
AT4G19510, TTL3, GA2OX5, AT5G25200, PUB38, AT3G50390, AT1G51040, CDPK1, ACA11, AT1G51430, AT5G29562, AT2G07230, AT5G41750, AT4G07770, SYNC3, XTH10, AT1G77932, AT5G11027, AT1G69730, AT2G46600, AT2G28310, AT4G38350, IRX9-L, PI-4KBETA1, AT3G30800,
AT1G52140, AT4G27850, AT1G17147, AT2G05910, AT5G38400, AGP10, CPK26, AT5G38100, ATMAK3, AT3G16800, UGT84A1, KCO6, AT3G28510, AT1G69950, AT4G21216, MYB19, AT3G32475, AT3G19790, AT3G42390, AT2G32430, CYP38, MEE56, AT1G29470, AT2G28990, AT3G63095,
AT2G11450, AT4G15660, AT2G30690, AT1G76600, AT1G58055, SVR7, AT1G09230, AT1G04680, AT5G49120, UBP22, AT1G65720, AT5G51790, AT1G35820, AT3G30456, AT4G14165, AT5G11990, AT2G11320, AT5G11416, MIR833a, AT2G23520, AT3G19540, AT5G37960, AT5G49370, AT2G20710, MIR400,
AT2G04300, AT5G61950, AT4G17140, AT4G29360, AT2G06240, AT3G62010, RALFL11, AT5G66260, AT5G48655, AT5G23100, AT4G37850, AT3G23860, AT2G46690, AT1G55604, AT4G04760, AT1G70780, PHR1, AT5G59360, AT5G08720, AT5G30428, AT3G50300, AT4G19590, PAH1, AT2G38420, MAF3,
AT1G44180, AT2G11210, AT4G01270, AT4G25410, AT5G35870, AT1G65385, AT1G44075, PRA1.G2, HCF106, MYB85, AT2G01300, AT1G17345, JOSL, COPT4, AT5G24050, AT2G27650, AT1G13920, AT4G19190, TIFY8, AT4G22360, AT5G45472, MYB87, UVH6, AT5G34846, AT3G43352,
AT1G30720, AT5G38365, AT5G11900, AT5G48790, AT4G18372, AT4G14900, AT2G47970, AT4G13130, AT2G32020, PFK2, UXS1, KAB1, RBL, AT1G62220, AT3G55310, AT4G04221, ICK3, AT4G15930, AT5G47740, AT2G22088, NAC019, PUM15, TPS7, NDT1, AT3G10900,
AT5G62650, EPF2, NUDT7, AT3G53040, AT5G51795, AT3G30737, DMS3, AT1G35612, TIM44-2, AT3G46345, AT5G42470, HINT3, PTR6, AT2G39805, AT5G61550, AT3G44270, AT3G48220, IRX12, CHX26, AT5G67090, SRS7, BUD2, AT2G31080, AT5G28060, emb1974,
AT4G24810, AT2G18890, RLP51, AT2G34620, AT4G19150, AT3G22560, IRE, AT5G03180, AT3G08740, HCF136, TRO, AT5G58390, AT2G33845, TTN8, AT1G50040, AT5G54148, ATI2, PUP3, AT4G06597, AT2G32560, AT5G40630, AT1G80970, AT1G01115, FOLB2, AT4G09150,
AT1G74070, AT2G14420, AT5G67000, AT2G04490, AT1G21480, HSFA6A, AT1G07710, AT2G10020, VAR2, AT5G47510, AT3G30582, AT4G12915, AT2G18490, AT2G04063, MAPKKK16, WPP3, AT5G44565, AT5G36226, CDPK19, TBL41, AT2G21210, scpl29, TH7, EMB2813, AT4G18950,
AT1G24310, AT3G26486, AT2G13840, CRK25, AT5G06590, OPT4, AT1G03103, PDE327, AT4G33640, GPDHC1, ESL1, AT3G45790, PHT4;6, AT1G10820, AT3G32110, TEJ, EXT13, AT1G79240, DGK6, AT3G59730, AT3G24516, AT1G48970, AT2G18750, CRT1b, AT2G15270,
AT2G06822, AT3G54790, AT3G29032, AT5G25102, EXO70A1, NRPB6A, ESP, AT3G01620, TCP12, SDE3, AT5G34854, HMA1, AT1G35146, AT1G77290, MIR169i, AT1G21920, MIR862, SESA1, AT2G05050, NF-YB3, AT3G30769, ADF5, AT4G36820, AT3G44325, AT5G12323,
AT4G39690, AT3G63040, KAS III, AT3G63070, AT1G44050, AT4G25300, AT5G20780, STP6, AT1G58230, AT1G49800, AAP8, AT1G20220, AT1G53550, MSL5, TBL36, SCAMP2, AT5G53140, AT1G03910, AT2G33830, MAM1, SGB1, AT1G18240, CRR2, AT1G78170, POK,
AT1G02380, MKK5, AT2G42780, PI4K GAMMA 4, AT5G05210, ILP1, AT1G23280, HR4, EMB2261, AT4G00750, AT2G40510, VGDH2, AT4G03580, AT1G25460, AT5G19850, NSP1, AT2G25687, AT3G22080, AT5G65910, AT5G28765, AT3G30150, AT5G35375, PSRP6, AT5G51845, SUP,
AT3G54130, AT2G12685, STZ, AT5G16220, AT3G28870, AT5G31122, TRM3, BRL2, AT1G05770, AT1G44940, ATRPAC42, AT3G02370, PRK3, AT5G48340, BRX-LIKE3, AT1G19650, PFA-DSP2, AT1G73510, CIPK9, AT3G22210, AT3G09140, AT4G34420, AT5G52070, DOF4.7, ABS2,
AT3G33112, CVL1, AT4G37250, AT5G34965, AT3G08990, AT5G06490, AT3G13225, AT3G45310, AT5G12470, SYP122, BGLU19, AT1G53770, THI1, SCAMP3, AT1G20370, TMT2, AT4G05583, PHB7, AT5G09300, AMS, PRS3, AT2G38840, CASP, NRPD4, AT1G30760,
AT1G09580, OTP81, PAPS3, RBCS1A, AT3G30240, AT5G34869, CTC1, AT3G43864, AT4G05400, AT3G51930, AT1G70000, AT4G16850, AT2G23840, AT5G58720, AT3G08947, SPK1, AT5G44380, AT5G37760, AT5G43570, AT2G06040, GLK2, DRP3A, AT5G44250, AT5G11880, AT5G46070,
DMT2, AT1G48625, JAG, ENODL20, AT4G04957, LHCB4.2, AT3G06390, AT5G07940, AT2G26135, GH3.9, AT2G25015, AT1G02420, AT1G04090, ABA4, AT5G51320, AT5G34857, AT1G32040, AT5G48110, AT2G17830, AT3G23080, SIM, AT1G50570, AT2G44060, DEG7, AT1G48095,
AT5G10700, RBP-DR1, AT5G41800, OMTF3, AT5G24870, AT1G19880, MC6, AT2G06140, AT2G38250, TIL2, AT3G30393, CKX7, AT5G36125, AT4G08078, AT5G02160, INT4, MSRA5, HDG3, AT5G67390, AT1G80133, AT3G30335, AT5G52130, AT1G64380, AT3G09730, PAC,
AT4G02690, MSH6, scpl33, AT1G08310, ABCI14, AT5G34780, AT1G29070, AT4G37550, AT1G13970, AT3G49790, AT4G03745, LHCB2.3, AT1G42740, CSLG1, AT4G05095, AT1G48640, AT1G68400, AT3G19240, AT5G38850, ZPR3, AT5G19060, AT5G58280, ENT4, AT1G73710, CIP8,
AT4G08340, AT3G45410, EMB2788, XRCC2, AT3G03330, AT5G60580, AT2G38695, AT4G10320, BAM2, AT2G30362, AT4G33840, AT2G02260, AT4G29580, AT1G53163, AT5G32580, CYP81D11, AT4G08098, AKR2B, AT2G24395, AT1G01890, AT1G23570, AT2G10190, UBC4, LFR, AT2G24760,
GHS1, AT1G35663, ABCC12, AT4G28430, AT2G41910, ATSYTF, AT4G29480, AT5G65650, FAD7, AT2G27830, AT5G32678, CPZ, AT4G19130, AT3G15120, AT3G42835, PLDBETA1, AT3G33133, GAD5, AT3G42420, AT5G40490, AT4G01260, AT2G25330, PHB1, AT1G78760, AT5G66370,
AT2G02103, GAS41, AT3G49220, AT5G53905, cwINV4, PAP15, AT2G36500, MKK4, AT2G30650, SCC3, AT3G17770, AT3G29153, AT3G58390, MAP65-5, AT1G70270, GRF3, RSL2, AT1G64540, BGLU22, GPRI1, SAR1, HL, AT1G22580, CYP71B18, AT1G14340,
AT5G14370, BT2, PSAL, AT1G27100, 3xHMG-box1, AT4G32295, AT4G10270, MAKR6, KCS15, AT4G22490, SKIP3, AT2G38010, AT3G22968, AT3G42460, UXS5, GYRB3, AT2G40995, EMB2777, ATR1, TPS10, AT1G37010, GC2, AT5G30450, AT4G04340, AT3G29970,
AT5G57840, EMB506, AT3G32180, AT5G24000, AT5G17970, AT1G47950, PSBR, AtSec20, AT4G08220, AT3G08960, AT2G10260, AT1G45015, AAE14, KAK, AT3G53390, AT3G15600, CCT1, MYB21, PDE135, AT1G31790, AT5G37120, BRIZ1, EMB3127, AT5G49420, ACHT5,
AT1G22290, AT2G06296, RFC3, AT1G20691, AT1G07990, AT4G39470, HAM1, TOM20-4, AT5G22390, AT3G57160, AT3G23090, AT1G78060, AT4G32250, GNL2, AT4G40065, AT4G23760, AXR4, PUCHI, DIC3, CHAL, AT3G59120, AT1G47320, AT4G28230, AT4G00270, AT5G47229,
DIN10, AT2G11640, LEW3, HSP90.1, MPK9, AT5G15280, AT5G28053, AT3G01472, AT3G59390, AT2G43180, AT5G56820, AT5G49945, AT1G04470, AT5G35605, AT5G42610, AT3G53950, AT1G27180, CYP702A7P, AT5G39630, FLP, AT3G44240, AT1G80880, AT3G29830, AT3G59350, AT1G05550,
ftsh3, AT1G12380, SNF7.2, AFO, TRXF2, EXPA11, AT2G15770, AT3G44700, IDD1, ABCC1, ATS, AT1G06200, AT3G13590, AT4G08760, AT5G28580, CLE5, HYL1, AT5G32053, ATL5, AT3G42179, AT3G18300, AT4G12950, AT1G56530, WRKY75, AT2G19700,
AT3G10840, PUB17, SNOR30, AT1G52070, AT1G64190, AT4G27450, AT2G18850, AT1G41850, AT1G52342, BAM3, AT3G58035, CAC1, AT2G11330, AT4G39810, AT2G28270, AT5G32975, AT1G23230, AT1G12100, AT3G54823, AT5G51910, AT1G75550, DSPTP1, AT4G38890, FBL17, AT1G60150,
AT4G38100, AT4G34730, MAPKKK13, MIR171b, PEN2, AT1G01250, AT5G41580, AT4G26670, AT1G40085, AT5G62370, AT4G11800, PP2-A11, AKINBETA1, E1 ALPHA, AT2G34315, AT1G19040, AT1G18680, AT5G28935, AT1G29965, AT4G31460, AT1G22550, RNS1, AT5G31873, AT4G39050, AGL72,
ESC, KCS12, SULTR4;1, UPL5, AT2G06870, AT1G25430, AT5G57710, AT3G45520, AT1G55440, AT5G28642, AT3G01850, MCM5, UGT76C2, AT3G14800, AT2G24290, AT5G20060, AT2G19420, FMO GS-OX3, HCF208, AT1G70190, ADC2, AT5G62800, AT1G19340, AT5G10560, AT5G60170,
AT2G38970, AT2G11010, AT3G51057, AT2G19380, AT4G27130, AT2G25390, PME38, IRE1-1, AT1G72820, ARF6, AT5G16650, AT2G17630, CHR42, AT3G05320, AT2G35220, AT4G02450, PRP40A, AT1G78030, FRO5, ERF-1, AT2G07200, AT5G28250, HA6, AT1G18485, AT5G14890,
STP9, MRN1, THM1, AT2G10600, AT1G12320, ZFP1, AT3G47490, AT2G13542, KAT3, AT3G48960, AT5G40155, ORC6, AT3G54804, AT4G08995, QWRF9, ALD1, CTF7, AT2G36410, AT3G05150, AT3G26782, RBP47C', CYSB, ACS, CYP718, AGD15,
AT2G31670, FUT11, AT4G32160, AT5G13230, MIR861, ATGA2OX1, AT2G35470, UMAMIT35, KEG, HB24, AT4G12850, AT5G23280, AT1G36622, AT3G11964, LURE1.1, AT1G60000, AT1G75530, COL1, AT3G45210, AT2G06904, AT4G25020, TXND9, AT5G60130, AT2G14730, AT2G10800,
ATAF2, AT2G43960, AT4G32800, CYP86C2, AT4G17800, AT5G42092, SLD1, AT1G68526, AAO2, AT2G06025, IQD3, AT2G07750, WRKY22, AT4G09012, AT2G17710, NdhO, AT1G76250, AT5G22140, AT5G47570, AT1G36675, AT4G23720, WIP4, AT1G71500, FBH3, SESA2,
AT3G29820, RLP38, AT5G35860, TOPP9, AT5G22080, AT5G52930, AT3G18020, AT4G24430, AT1G50730, AT4G30050, RHA1A, AT3G28715, AT4G28150, ENODL13, AT5G63170, AT2G44380, PRSL1, AT2G34350, AT4G15590, AT1G15800, AT3G32031, KAPP, AT3G12587, AT1G73170, LpxD2,
FUT10, AT5G07505, AT5G01470, RH1, EXPA23, HAK5, AT1G54730, SESA5, AT1G67920, ASE1, AT4G22753, FBD1, AT2G06500, AT4G01600, GRIK1, AT1G75490, AT1G32415, AT3G50674, ZCW7, HSI2, AT2G43470, AT2G39590, AT5G27770, AT3G62530, AT2G02690,
AT1G11630, SAR2, AT5G61350, FZR2, RAT5, AT5G50175, XND1, AT4G38260, Tic32-IVa, UBQ1, AT2G17477, AT4G20810, GUN1, AT2G30620, REF4, AT3G46630, AT4G36230, ETG1, AT4G06639, AT3G03440, AT2G01900, HVA22D, MIR396b, AT1G35050, AT2G47570,
AT1G20920, MYB52, AT3G07280, AT1G68905, RABA4E, AT2G37975, GGT2, AT1G01080, eIFiso4G1, SBT1.3, ULT1, AT2G04180, AT1G35940, AT3G07830, AT5G55640, EXP26, AT3G57590, AT2G03920, AT2G13630, AT5G04600, AT3G61118, AT5G35526, AT1G54380, AT2G10980, CBF2,
AT2G24240, AT1G78890, AT3G59670, AT5G58375, CRK15, LARP6b, AT3G11500, AT1G49000, AT5G28545, AT3G42783, AT3G29736, AT3G48420, AT3G58640, AT2G40004, AT3G22980, AT5G59100, AT1G30820, AT4G05250, MYB40, AT4G24710, AT1G33190, AT4G20800, CESA1, AT1G69910, AT4G31230,
RS2Z33, AT3G43240, AT5G59080, AT4G35725, AT1G78740, AT1G02620, AT5G27606, AT5G02520, PEX14, TED4, AT3G42545, AT5G52790, AT1G40099, AT5G32433, GDU1, TBL10, AT5G53070, AT3G42316, AT2G16760, UTR1, Tic22-IV, AT1G70390, AT3G51400, AT3G43910, AT3G23880,
AT2G16592, AT5G56061, AT2G06922, AT2G21290, THO2, AT1G44641, AT4G24090, AT2G40200, AT5G62340, AT1G34041, GRV2, AT4G07510, SWEET6, AT1G68250, AT2G37660, AT3G28216, AT1G44191, AT5G35725, AT4G09070, AT1G13990, AT5G51130, ABCG43, ANTR2, AT5G23380, JAZ11,
AT5G16140, AT1G51820, AT5G10980, RTM1, TOPP6, PUB49, AT3G33205, TRM11, AT3G58910, AT1G27930, AIM1, AT2G17060, PEX3-1, NAC027, AT2G42980, AT2G34585, AT1G63560, GDH1, AT4G39840, bHLH121, PMT6, AT1G43690, AT1G55175, BZIP17, AT5G24370,
AT5G19050, AT4G03830, CIPK20, CDC48, XPO1B, AT1G37999, AT1G58561, PSF1, HEMA3, AT3G26561, SRFR1, AT2G40360, ATOEP16-2, CSN6B, KINESIN-13A, AT4G35670, HPR, AT5G33383, PSD3, AT5G34868, SEP2, AT2G29679, AT4G17610, AT3G18840, LTP2,
AT1G48060, AT5G23510, AT1G53080, AT1G37045, AT1G69480, ACR4, AT3G23085, ATERDJ3B, SQP1, PIT1, AT5G49320, AT1G32160, AT2G22890, PRS2, AT5G10570, AT5G44440, AT5G65660, VND7, AIP3, AT3G05741, NCED3, AT5G64343, AT4G14780, AT1G33813, SAP7,
UPM1, AT4G19460, LNG2, AT1G47980, UBQ14, NAC095, AT5G27925, AT1G42440, AT3G04150, AT3G58400, AT2G19310, UBQ7, pde191, AT1G64185, AT3G29720, AT2G21180, AT1G66310, AT2G24530, AT5G18800, AT1G21550, AT2G21430, AT3G45570, AT3G30110, SFR2, AT5G44000,
PTAC16, AT2G16980, AT3G43095, AT2G31035, AT4G33110, AT1G05930, AT5G23903, emb1187, XEG113, EDS1, PLC1, PUB14, AT3G42792, AT5G37070, NACA2, AT4G06496, AT5G64100, AT1G54310, AT5G30721, SAC51, AT1G31240, AT3G31940, AT4G07713, CRK41, AT2G18620,
AT3G59620, HCS1, AT3G11960, AT1G44040, CLH2, AT4G06670, AT3G47230, AT5G18065, SLO2, AT3G24000, CYP98A3, RSH3, AT5G37352, POLA2, AT2G11778, BBX15, AT4G16490, AT5G13940, AT1G34150, AT4G08130, EHD1, AT3G45180, AT5G03100, SKS6, AT2G19750,
AT2G12890, GA2OX4, AT1G19860, AT3G28010, CRR22, LUT2, LACS9, ERF5, G6PD2, ARFD1B, PHP, AT3G44330, AT3G19340, AT5G29020, AT1G74490, AT5G26800, DJ1F, AT1G79020, MAP70-2, AT3G27327, MYB31, AT2G30600, AT5G28220, DHDPS2, AT5G34828,
AT4G22530, AT2G02061, AT5G52890, AT5G11730, AT3G45480, LCR37, LCR30, PMAT2, AGK2, AT5G37130, AT5G54200, AT4G08056, PBP1, CLC-E, AT2G06902, AT2G29590, AT1G20540, cICDH, DEG9, AT1G73750, AT1G75760, AT5G35890, AT4G08033, AT3G26460, MIR172b,
AT5G40460, DDB1A, AT2G38870, AT5G37030, SUVH3, AT4G29530, AT3G03240, GRF5, AT3G55070, PP2-B14, AT1G62520, RING, AT5G45290, FTRA1, AT3G59250, RABE1c, AT2G28280, AT4G28703, PP2-B6, AT5G60150, RPA32B, AT2G17705, SQE3, AT5G47530, GSTF11,
ABCI18, AT3G44262, CLUB, AT1G18780, AT4G04635, AT2G32910, AT5G08305, AT2G16610, DAA1, AT4G01760, RHD3, AT5G16730, ASD1, AT3G61770, RALFL12, MYB93, CCL, AT1G32460, AT2G17140, AT5G26330, AT3G14025, CUE1, RAP74, AT1G77660, AT4G08970,
AT1G35330, TBL7, TRB3, AT4G16240, EMB1030, AT3G30838, AT5G53230, APS1, AT3G52060, NPX1, NUA, AT5G54700, AT4G17930, AT4G10870, NPR1, AT3G23180, GNL1, AT3G58060, TOPII, AT4G19390, ACP4, AT5G67620, SCD1, EXL7, AT1G20967,
HY5, NAC061, AT4G12980, AT5G27895, AT2G07570, AT2G32788, AT2G22350, AT1G24510, AT5G15390, AT5G40545, AT4G10490, AT5G62065, PFK1, BETAG4, DIM1A, AT1G58410, AT5G64855, AT5G54450, AT5G66940, AT2G06280, AT1G52130, AT2G31820, CCT, AT4G26060, AT1G67900,
AT3G43870, AT5G32112, AT3G12020, NAC080, AT2G12470, AT5G25990, AT5G64710, PGPS2, HDS, NF-YA3, NADP-ME4, AT2G39670, HAI2, AT2G14190, PGLP2, AT3G54780, AT3G43710, AT4G16680, AAT1, LCR38, SERK2, AT4G07454, AT2G35140, AT1G07210, AT3G29760,
SCO2, AT2G01870, AT3G46380, AT1G35143, AT3G58020, AT1G20657, FIM1, AT3G12870, PSD, AT1G78476, MKK2, GLYR2, SCRM2, LYC, AT4G26540, TOR, AT4G10500, AT5G14980, UBC10, AT1G17350, AT4G08874, AT3G31945, AT1G03740, AT3G12460, PME5,
CSI1, ARI7, P5CS1, AT1G66475, AT5G15400, AT1G36630, AT5G66480, CYP51G2, AT3G51250, AT3G43025, MAA3, AT5G62910, AGL38, PSBW, AT1G36020, CRS1, CBL6, CYCB3;1, UBP14, AT5G45620, AT4G28990, AT1G08530, AT4G08115, AT1G54500, AT1G30282,
ATHM2, CFM2, AT1G77460, PS2, ArRABA1h, AT2G11020, RIK, AT4G08869, TAPX, AT1G62010, AT1G62095, AT4G17390, AT1G06250, AT3G16940, ALMT1, SCPL9, PA2, SSR16, AT3G23970, GH9A4, IQD29, SAM-2, AT3G22142, AT4G02300, AT5G66590,
AT5G10800, AT4G09090, AT2G17960, SAL1, AT2G11610, AT2G19890, AT2G47120, RMI1, APRR2, AT1G17970, AT5G17530, LD, AT3G50690, MS5, AT4G31985, AT5G41310, AT5G05200, AT5G14230, ADT1, AT1G53785, RPP5, AT2G28060, AT5G07685, PWD, KAT5,
FUT13, LHCB4.1, AT1G55928, AT3G09310, MES7, PTAC12, AT1G63835, RRP4, AT2G39000, AT1G21000, DIS1, KUP10, DTA4, AT1G36250, OST1, AT3G58196, CBF1, MIPS1, SIP1, AT4G03113, AT3G06545, AT1G55160, SECE1, AT1G51480, AT2G35658,
OPT7, AT1G33090, AT4G08097, AT1G60020, AT4G04315, RAV1, AT4G02555, AT4G24977, AT1G80930, AT4G23885, NRPB1, AT5G57655, SPP, DEG5, AT1G66345, AT3G32032, LOG4, ANL2, AT2G02050, SOBER1, AT3G21290, AT2G44850, AT5G31314, AT5G24970, TTL2
